GO term: protein K33-linked ubiquitination
Species: Homo sapiens
Database: Gene Ontology annotations
Description: A protein ubiquitination process in which a polymer of ubiquitin, formed by linkages between lysine residues at position 33 of the ubiquitin monomers, is added to a protein.
Identifier: GO:1990390
Parent terms: is a protein polyubiquitination
Aspect: biological process
Evidence codes: IDA direct assay

Genes annotated directly (2):
- KLHL20 (kelch like family member 20): involved in, IDA PMID:24768539
- AREL1 (apoptosis resistant E3 ubiquitin protein ligase 1): involved in, IDA PMID:25752577
